ETV3 (Homo sapiens): relations recorded in MSigDB transcription factor motif sets

ETV3 has its expression controlled by ATP12A; CUX1; ETV4; FOXF2; GABPA; GABPB2; HMGA1; MAF; NF1; SREBF1; TCF3; TFCP2; VSX1; ZEB1.